Organism: Caenorhabditis elegans
Source: WormEnrichr library Phenotypes WormBase 2018
Set type: genes associated with a phenotype

Genes (66):
- shc-1 (SHC-transforming protein homolog 1)
- tlf-1 (TATA box-binding protein-like 1)
- jkk-1 (Dual specificity mitogen-activated protein kinase kinase jkk-1)
- taf-9 (Transcription initiation factor TFIID subunit 9)
- oma-1 (CCCH-type zinc finger protein oma-1)
- mir-65 (ncRNA)
- air-2 (Aurora/IPL1-related protein kinase 2)
- sek-1 (Dual specificity mitogen-activated protein kinase kinase sek-1)
- vab-1 (Ephrin receptor 1)
- pas-2 (Proteasome subunit alpha type-2)
- mir-66 (ncRNA)
- cit-1.1 (Cyclin-T1.1)
- egl-30 (Guanine nucleotide-binding protein subunit alpha)
- oma-2 (CCCH-type zinc finger protein oma-2)
- baf-1 (Barrier-to-autointegration factor 1)
- egl-8 (1-phosphatidylinositol 4,5-bisphosphate phosphodiesterase;1-phosphatidylinositol 4,5-bisphosphate phosphodiesterase beta egl-8;Phosphoinositide phospholipase C)
- div-1 (DNA polymerase alpha subunit B)
- R119.5 (Protein-L-isoaspartate O-methyltransferase domain-containing protein 1)
- mes-1 (Protein mes-1)
- mir-229 (ncRNA)
- mek-1 (Dual specificity mitogen-activated protein kinase kinase mek-1)
- akt-1 (Serine/threonine-protein kinase akt-1)
- src-1 (Tyrosine protein-kinase src-1)
- taf-4 (Transcription initiation factor TFIID subunit 4)
- bir-1 (Chromosomal passenger complex protein bir-1)
- cdk-9 (putative cyclin-dependent kinase 9)
- C32H11.4 (CUB-like domain-containing protein)
- gcn-2 (Eukaryotic translation initiation factor 2-alpha kinase gcn-2)
- ama-1 (DNA-directed RNA polymerase II subunit RPB1)
- nsy-1 (Mitogen-activated protein kinase kinase kinase nsy-1;mitogen-activated protein kinase kinase kinase)
- K08A8.4 (ncRNA)
- srj-34 (pseudo)
- mlk-1 (Mitogen-activated protein kinase kinase kinase mlk-1)
- par-1 (Serine/threonine-protein kinase par-1)
- akt-2 (Serine/threonine-protein kinase akt-2)
- goa-1 (Guanine nucleotide-binding protein G(o) subunit alpha)
- rgr-1 (Mediator of RNA polymerase II transcription subunit 14)
- pbs-7 (Proteasome subunit beta)
- K08E4.2 (Glycolipid transfer protein domain-containing protein)
- mir-64 (ncRNA)
- aak-2 (5'-AMP-activated protein kinase catalytic subunit alpha-2)
- icp-1 (Inner centromere protein ARK-binding domain-containing protein)
- gcn-1 (TOG domain-containing protein)
- spt-5 (Transcription elongation factor SPT5)
- wrm-1 (Armadillo repeat-containing protein wrm-1)
- taf-10 (Transcription initiation factor TFIID subunit 10)
- vrk-1 (Serine/threonine-protein kinase VRK1)
- tlk-1 (Protein kinase domain-containing protein;Serine/threonine-protein kinase tousled-like 1)
- ttb-1 (Transcription initiation factor IIB)
- cdk-7 (Cyclin-dependent kinase 7)
- max-2 (Serine/threonine-protein kinase max-2;non-specific serine/threonine protein kinase)
- Y39G10AL.1 (Tropomyosin;Tubulin-specific chaperone A)
- K08A8.8 (ncRNA)
- jnk-1 (Stress-activated protein kinase jnk-1)
- tir-1 (ADP-ribosyl cyclase/cyclic ADP-ribose hydrolase;NAD(+) hydrolase tir-1;Sterile alpha and TIR motif-containing protein 1)
- cit-1.2 (Cyclin-T1.2)
- F35C8.8 (uncharacterized protein)
- 21ur-15583 (ncRNA)
- zyg-1 (putative serine/threonine-protein kinase zyg-1)
- spt-4 (Transcription elongation factor SPT4)
- gsa-1 (Guanine nucleotide-binding protein G(s) subunit alpha)
- mig-2 (Ras-related C3 botulinum toxin substrate 1;Signal recognition particle protein)
- cdc-48.3 (ATPase family protein 2 homolog)
- pek-1 (Eukaryotic translation initiation factor 2-alpha kinase pek-1)
- daf-2 (Insulin-like receptor subunit beta;Protein kinase domain-containing protein;receptor protein-tyrosine kinase)
- par-4 (Serine/threonine-protein kinase par-4)

Gene set: protein phosphorylation reduced WBPhenotype:0001351
